Organism: Caenorhabditis elegans
Source: WormEnrichr library Gene Interaction Hubs BioGRID 2018
Set type: interaction partners of the named gene

Genes (11):
- daf-2 (Insulin-like receptor subunit beta;Protein kinase domain-containing protein;receptor protein-tyrosine kinase)
- dpy-22 (Mediator of RNA polymerase II transcription subunit 12)
- dve-1 (Homeobox protein dve-1)
- egl-15 (Myoblast growth factor receptor egl-15;receptor protein-tyrosine kinase)
- glp-1 (glp-1/Notch intracellular domain)
- let-60 (Ras protein let-60)
- let-756 (Protein let-756)
- pbrm-1 (Bromo domain-containing protein;HMG box domain-containing protein)
- sem-5 (Sex muscle abnormal protein 5)
- sos-1 (Son of sevenless homolog)
- trr-1 (Transcription-associated protein 1)

Set: eor-2
